locus ceruleus, left
Homo sapiens, Harmonizome dataset Allen Brain Atlas Adult Human Brain Tissue Gene Expression Profiles

Set type: tissue
Association: gene-tissue associations by differential expression of gene across tissues
Measurement: gene expression by microarray

High expression (1639):
DPYS ASS1 DOK4 CCDC32 ABCA17P SOD1 OCRL RBM11 ZFP28 PARN NIPSNAP3B EXOC2 CENPE FNDC3B SGSM1 PLOD1 DAP3 ARHGAP36 OR6C76 DNTTIP2 HIF1A SMARCAL1 SSR4P1 B4GALT7 NT5DC2
NIT2 ABAT SNX16 LPCAT2 ATP7A OR6C65 DCAF4 FAM133A RAMP3 LYSMD2 ADH5 UBXN8 RALYL VCP DBH RAB9B ADAM21 MT2A FARSB CYB561 SEZ6 FGF13 TMEM267 SHOC2 TMEM108
HCRTR1 SALL3 DOK5 SAYSD1 UBR1 CCNA1 SAMD5 SLC18A2 SLC6A15 CMAHP RAB11A DCBLD2 ALK G6PC3 ADRA2A PSMD5 SNAPC1 SLC7A4 ABCD1 YKT6 C1S WDFY1 MAOA NALF2 EPS8
RTL9 BLOC1S2 PPAT RND3 NAMPT PLD6 GPX5 TRIM58 RAB22A PDZD11 SLC50A1 MSMO1 ABRAXAS2 NEIL2 PARM1 RRAGC RIT1 DYNC1LI1 IL21R TMIE ABCB6 SSTR2 POM121C VDAC3 TMEM255A
HUWE1 AP3S2 FAM90A1 RPAP3 HSPA13 OAT TRPV2 KIAA1191 GLRA2 LDHA DRG2 DCUN1D4 QPRT FSCB MAMLD1 LNPK HACD3 P2RY1 CLPB CFAP119 KRTAP20-1 REEP1 MMUT UFD1 DLK1
PCYT2 MAFG GPC5 GABRE TXNRD1 ATP6V0E2-AS1 CSNK1G3 ACTR6 DUSP13B BRF2 SUGT1 TH GNAS NSDHL PSMD3 SWT1 FAH P4HA2 OR6C74 HMMR BEND4 DBT PITHD1 PMFBP1 AK4
GBA1 KCNIP4 TMEM169 ADK CDKN3 OPTN NANOS1 SPRYD7 SLC31A1 HSPA4 NRAS CLTB CTPS1 CPEB1 USP5 FDPS NFE2 FAM120AOS SH3BGRL2 PSMC6 RFK JKAMP NXPH4 GPX3 NHLH2
TSG101 UBE2N PLCXD3 GPR68 UBE2A SLC10A7 TMED8 CMAS GALT CDC27 SEC23A GK CERT1 SGPL1 SNAPC5 ACAT2 LNP1 ARL1 PSMD14 PDZRN4 UQCC1 IFIT5 SLC1A4 PSMD10 ORC3
CDS2 PSMA4 ANOS1 TTC39A FAM174A CHEK1 PLEKHB2 HSDL1 UBFD1 SHC1 DNAJC8 ATP13A2 DDC HSD17B7 VAT1 AGTPBP1 NAP1L5 AKIRIN1 STARD3NL UPRT TMSB15B CCNQ PRRG3 RCAN1 GOLPH3L
KLHL12 ANXA7 VPS4B BMPR2 UCHL1 SLC9B2 IFI27 MMAB MPV17L2 KPNB1 SMIM29 RBM18 SLC2A6 PSMB1 TMEM97 PTDSS1 HCFC1R1 GRPEL2 GPC3 SPRR2G NOL3 PTS LDHD DNAJA4 DOCK11
OSTM1 GCH1 MED10 MRPS10 STMN2 HTRA1 MT1L NUDT21 SCN7A RBBP8 AKR1B1 LSG1 COG5 PSMB4 RTCA SMG8 TMEM217 FLJ30901 SAMD11 DPYD ATP6V1D RUSC1-AS1 CASD1 GXYLT1 EGFEM1P
MT1X STRA13 NLN PSMD9 NCAPG PSMD1 TANGO2 BPHL MVD FIG4 HSP90AA1 LGR5 KCNG3 CHAC2 CHODL ATL1 SCPEP1 PRKX HEXA CACUL1 FLVCR1 ITGA3 USP32 ERICH1 C10orf88
TRMT112 DAPK1 MFSD11 DERL1 PDCD5 TUBB POLR3D PCYOX1 SPAST CRYZ NDUFAF2 VPS35 ACOT12 KIF4A CPAMD8 OSBPL10 UBE2Q2 CFAP20DC MPZL1 EEA1 LINC02249 DYNC1I1 TACR2 PFKP CCR10
TM7SF2 BHMT2 GNL2 SKAP2 TUFT1 WDR36 MPPE1 IKZF5 TPGS2 PCBD1 FGF7P6 GARIN1B PIPOX VCL CD8A TMEM126B TDRKH YIPF1 B3GNT2 TXNL1 FBXO43 TUBBP6 SNX10 AMIGO2 UBE2T
ITGA4 DZIP3 AZIN1 PARPBP TMTC3 RPP40 ZDHHC6 SCUBE1 PCED1B TMEM35A CD63 XK EPDR1 CTXN2 SLC25A1 BRCC3 MMAA GPC6 NUDT18 FAM91A1 TAF4B FBXO2 CHP2 CACYBP TRMT112P6
TATDN1 TMEM248 KATNAL1 MBLAC2 MPHOSPH10 PSMD4 ARMCX1 MTA3 PHLDA1 INSM2 LDLR CASK GPR139 DHRS2 USP9X RAB10 CCDC86 SCML1 SGO2 SCAPER FKBP15 MRPL42P5 CD151 VKORC1L1 ANKRD27
RBMS1 TMEM245 RNF149 NAGK RCCD1 VPS39 STRAP RPS6KA2 CETN4P SLC41A2 ME2 PPM1K LRFN5 LOC339803 MTCH2 IGSF1 PLEKHA3 ELAVL4 CAPZA1 TXN ZNF674 AP1M1 TRIM36 PLAA ARPC1A
GDPD2 SRD5A1 ZNF280C LSS GABRQ SDSL PSMC1 MYO7A DAAM1 MPHOSPH6 XPO6 GPR152 MYO16 CAMLG DNAJB9 SRP14 CRADD BBS4 LARP1 BAG2 LRRC40 LAMTOR1 JPT1 MAPRE1 ZFP90
GTF2H3 DHCR7 MFSD1 TBCA HK1 ARHGAP24 CDC42 PTGES3 SCN9A KNCN SLC35G2 KIF3A SMIM10L2A MAGEL2 KLHDC8B ZCCHC17 SLC10A4 EAF1 BNIP1 NBDY TPST1 FIBCD1 OPA1 NAP1L4 LPIN1
WDR48 SLC40A1 DOLPP1 TTPAL ADCY7 HSP90AB1 RAB39B GFER SLC17A5 PRKAR2A SPIN4 RGMB ZMAT3 PLEKHM3 SIN3B STRN3 TMEM87B SMG9 GPR176 LRRC8A GRK6 PSMB7 PCYOX1L NEDD4 CACNA2D2
AHCY BLOC1S6 ZC3H12D NIPA2 MRPS33 SLC25A17 TCTA SLC39A11 CITED1 BCAP31 TMEM101 ITIH1 DNAJB14 GBA1LP BPNT2 ARF4 HSD17B10 PHKA1 SMAD9 TMEM17 C22orf42 FDFT1 GTF2B SCN3A MT1G
PHYHIPL PHF8 MAP6 MT1E GET1 SLC25A46 ERO1A TSC22D2 BABAM1 PAM LOC728392 BIRC3 CRAT TPRG1L CENPL ATP2C1 TERF2IP CLCN6 FBXO30 SPTLC1 ME1 COPS3 MAST2 MYO9A SIL1
NOPCHAP1 ARPC5 RRP7A UMAD1 CYB5R1 LOC100129361 TACO1 DCUN1D5 UQCC6 TEN1 TSPAN19 ATMIN EDN3 ATP6V1B2 ACTR1A FAM90A12 RHEB NUDT7 YIPF5 AKAP6 PECR TAL2 ERI3 GRPR ARL8B
KIF21A FGF7 TKT EIF2AK2 NRDC DENR LDHC VAPB CDC25A UCP2 KCTD10 LINC01590 ZDHHC15 INPP5K ATPSCKMT DSTN TUBB3 LPCAT1 JAG2 AGPS CHORDC1 SULF1 MVK EFL1 AP1S2
ACSL3 ERICH5 BCO2 PSMB2 MAEA TMEM230 UCK2 PFDN4 SCOC RAB1A PNPLA8 ROBO1 FADS3 TUBB7P POGLUT1 ARL2BP AAGAB ARMC6 IDH1 TTC1 EDA CDC16 BUB3 FAM162A SCAMP1
TEX26 COX6A2 SUSD1 WASHC3 HMGCS1 OSTC TUBA1B ATF2 SNRPD3 CLTRN TTC9C PDGFD LOC442517 PSMD13 PRRG4 NIT1 NANS GTF2E1 TFB1M RIOK2 RAB3B SYAP1 ANKRD55 STX7 KCTD20
LOC100049716 MRPS11 TUBB4B CTH OLFM2 MBOAT7 TMEM65 ACER3 HENMT1 GCAT UFM1 SNX4 C1orf50 ALKBH5 ACBD3 CMPK1 YME1L1 MTTP PTPN20 TXNDC17 MAP1LC3B MRPL30 SPATS2L RABAC1 FSD1L
MIR137HG PODNL1 AP3M1 CHGB TMED5 MAP1LC3A TCP1 ZMYND12 APTX RMDN1 DUSP26 COL22A1 APOL2 MC5R SNAP29 ZNF229 BNIP3 AZI2 FBXO15 ANXA2P1 ZNF480 CBR4 GRB10 PCLAF AP3D1
WNK3 EXOC1 GEMIN6 TBC1D5 LOC732272 MTAP PBDC1 OR14C36 SLC2A3 ZNF471 ENY2 THRSP ATP6V1G1 DNAAF9 CCT5 FADD SMIM10L2B TGFB2 RTBDN GLRX3 TUBB2B HSPA9 NIPSNAP3A GNPDA1 SLC7A3
LOC79160 ATG4B RCC1L PTGER1 OSGIN2 TEX15 INS GFPT1 SPR PRMT2 IFNAR1 KPNA6 CHRNA7 UQCC3 PGM5-AS1 PSMD12 LRRC75B PRKY IFI27L2 HEXA-AS1 SEMA6D LAPTM4A CAST AMACR WRN
EXOC3-AS1 MET DYNC1H1 SUSD2 GLA THNSL2 MLX VWA5A AGPAT1 TMEM14A RNASEL TMEM263 CRYBB1 MCFD2 ACSL4 GCLM ESYT2 HUS1 GFM2 PDGFA FZD2 PYROXD1 OTOF SRP72 CORO2A
NUDT10 SCYL2 ZNF568 PAICS POLR3G CD58 FNDC10 FAM114A2 WDR7 TATDN3 KPNA2 CCND3 IMPA1 BCAT1 CNIH1 CKAP4 G3BP2 JMJD4 FAM177A1 C19orf12 AEN APOOL ANXA2 SLC9A7 SENP2
ZC2HC1C IGF2R SMARCA1 KLHDC10 RAPH1 TMEM184C NSFL1C CHRNA3 OLA1 TP53BP1 ARHGDIA RELCH PTPRM HSD17B12 E2F5 THAP8 WDR1 RRAS2 ACOT9 DMGDH FBXO33 GYG1 CFAP90 GABRA3 SERAC1
RAMAC INSIG1 PBX3 PPIP5K2 PIM2 GABRG2 TMEM18 EIF4G2 PSMD8 STAC CCHCR1 MGAT2 BSCL2 ASB1 ALG14 ACTR3C APBA1 AKAP13 SLC9A9 HSPD1 C15orf62 CIB2 PTGFR MT1B TPPP3
HSF2 CNTNAP2 GRN C5orf15 MRPS25 MIMS1 GSS MAK16 COX17 IRAK1 SRPRB NAT10 CEPT1 DUSP22 ESYT1 GPR180 DPYSL3 GCFC2 ELAC2 RAB3C MAP1LC3BP1 IKBIP OR5T3 PSMD2 PTRH2
BORCS5 ACTR3 ASB12 SYNGR3 OGFOD2 ZDHHC7 APOL6 PSMD11 TOX2 KCNE2 PPP1R36 SFTPC BLCAP STX12 MTMR9 KCTD7 IMMT SNX2 XPO4 CD47 RGS9 TIRAP MSN PIWIL2 CCNC
TCEAL1 OR2T12 ZNF558 GTPBP10 CD59 PKIA VAV2 SFXN1 THEM4 REXO2 DNAJC25-GNG10 ARHGAP12 VSTM1 ENPP1 ZBED10P LDOC1 CTR9 NR4A3 SNRPB2 NCOA7 SLC25A38 HSD17B7P2 PTP4A1 AK7 WBP2
DCAF13 PDCL RP9P PAWR C17orf67 PARVB EIF3J-DT TMEM42 LOC400750 BCKDHB SMAD5-AS1 PTBP3 STMP1 ANK2 CREBL2 CAPRIN2 TSR1 TXNRD3 DRD2 PPP1R2B RNF128 XPOT TAGLN2 GSG1L DPY30
LMX1B RWDD2B ARHGEF28 SLC49A4 SEC31A GPR143 ASCL1 OR13C4 LOC642852 RAD17 TXNDC9 GPATCH2 UTP11 CARTPT ZNF319 CLCN7 PDE5A MARCHF3 ELOVL4 MLNR AKR1C1 TRAM1 CD55 B3GALT6 MEIS2
AFDN CPEB2 GSK3B CD274 TMEM164 ARMCX2 MBOAT2 SLC41A3 TCAF1 ACOT7 POLI NUDT12 MCUR1 LINC00205 STX18 RD3 FST ZEB1 INTS2 PHF1 NIPSNAP1 TOX4 TRAPPC13 PLK3 SCFD2
ZNRD2 RPS6KA6 STX17-AS1 SSB PON3 MPO ADISSP EMC1 SPOCK3 BICC1 COPB1 TUBA4A NECAB2 PPP1R2 RTCB PRR5 NUB1 RSU1 RSPO4 CDC45 UBE2V2 FLOT2 MRPL44 LOC344967 ANO6
DCPH1 PIGP SLC25A51P1 HINT3 CLDN12 KRABD5 SELENOT NWD2 DNAJC2 PTPRJ CATSPER4 CXCR3 MARK1 SENP5 MRPS35 BLVRB ANXA2P3 MAGEE1 MORF4L2 ITIH6 NUDT19 FKBP5 ATP6V0D1 MRPL13 DPH3
CELF6 BIRC2 LOC375196 VEGFD WARS1 AHNAK2 ATP6V0B SCG2 TPM3P9 CRACD SLC7A14 USP14 GUCY1B1 SLC25A39 TPM3 TAF6L RAB2B PODXL2 LACTB PNMA8B TNPO1 MLLT11 DDX52 THEM6 QPCTL
MAPK1IP1L THSD7B MANEA TMX3 DEGS1 AP5Z1 NUDT15 CCR7 PGRMC1 STT3A SYNJ2BP CRBN ADRA2C AVEN RUFY3 SBDSP1 GSTP1 HGD ECT2 AASDHPPT TDRD12 BORCS6 CYLD RABL3 CYREN
WEE1 NOP56 SOD3 OR2T33 C15orf40 ASAP2 GPN1 PPIL1 GOLGA3 LCP2 UBE2S TMEM135 JHY G3BP1 PEX3 C5orf22 NECAP1 HSPA4L IFT56 HPS3 PRXL2B HS3ST5 L3MBTL1 STARD4 SLC25A24
IRX4 TIMCC TSACC ZBTB11-AS1 LINC00839 EPS8L1 KLLN VBP1 LARP4 CHST8 LRP1B RAP1B ZC3HAV1 STOML1 SDCBP POMP SLC36A4 RALA CSE1L TSN KIF3C TIMM13 NCBP2 GATD3 TINCR
ASL FAM167A-AS1 LOC100133211 ARCN1 ISOC2 PEG3 PSMG1 FRA10AC1 IMPG2 SLC16A8 FAM114A1 P4HA1 DKC1 CD99P1 TSPAN33 ARSK EIF3I CCNY GTPBP4 SLC29A4 CENPH QNG1 MAN1B1-DT PIM3 VANGL2
DHX40 CDC37L1 MYDGF CCDC90B TMEM192 TBC1D19 NT5C2 IMPDH2 RTP5 SGSH NSUN3 DOLK TUBA1C LOC344382 AKR1C4 CEP70 MCMDC2 NCBP1 ZNF676 URB1-DT PHF11 RCN2 DDX10 NXN MT1M
FAM199X LRP8 ABCE1 PRR3 HSPA5 APLF BLOC1S5 HSPB1 UGT2B28 CREB3L3 WBP4 STX17 IL34 CARS1 RNF7 ZNF735 MASTL MAGED1 DNAJC6 C12orf60 SMIM14 RAN PGAM1P8 ACTR10 RPS27L
AVL9 SEM1 MTMR6 ARL8A HIBCH UBE2NL OC90 DIS3L RAB3GAP2 RETREG1 ALDH2 SUB1 OSBP CORO1C SAR1A ABCC1 RNF14 CHIC2 YIPF6 HMGCR GCNT2 TCP11L1 SLIRP ARMH1 HIGD1A
ZNF470 SNRPD2 MAP2K4 CDKN2D FLJ38576 CPA4 EMC3 LOC440934 ASH2L DDA1 PSMA7 CCDC126 OSTCP2 KCTD21 EVI5L TMEM64 SCRN1 VPS8 ATIC FAM3A SLC30A6 PCSK5 C16orf82 DGCR6 MT1H
STRA6 TIMM8B ATF5 ENOX2 CPSF3 UBE2D1 VANGL1 CMIP PGAP4 CATSPER3 NALF1 FRMPD1 ZNF208 SDK1 TPH2 GLB1 PELO FYTTD1 SLC5A12 ELOA UTP15 BMPR1A TMEM150C PSEN2 FBXO10
LINC00886 RPN1 PPID RNMT OSBPL8 TRIM27 TP53I3 CHPF2 SPICE1 TVP23A ACE2 ACLY COX15 EIF4A1P6 MTERF3 MRC2 ARL6IP5 ATP6V1A DHRS4-AS1 MED31 MAP1B NUFIP2 LOC729739 CHMP7 GMFB
NRG1 PHACTR2 DLAT WDR77 DRD5 HMGB2 TMEM107 RIOK1 EIF3IP1 FICD DPH3P1 ARMCX6 RARS1 MRPS15 SLC39A6 NDN SRBD1 SPACA9 SEPTIN6 DYRK3 HMGN4 WNT11 SH3BGRL3 MTIF3 USP27X-DT
ACHE STYXL1 ARL6IP1 LRPPRC STAB1 LMAN1 AGBL1 ATP1B1 HADHA SYNRG DEMA1 MYL12B C6orf141 GK3 QPCT APOBEC3F CYP51A1 NUTF2 PSMC5 LOC100507530 RB1 UBE2B TRMT10A FITM2 PALM2AKAP2
NEK7 RNASEK FOXA2 CLTCL1 HPRT1 UBQLN1 ZPR1 RADX RAB2A PLCD4 ZMPSTE24 PFDN2 GRHL3 HEATR5B LOC645166 TMEM167B OXSM UNC119 SAMTOR LOC730101 SEC22B ACTG1 ORMDL2 ATP6V0E1 GALR2
KPNA4 DNAJC21 CFAP97 SNRNP27 LLPH CSGALNACT2 PRPS1L1 RFNG LOC342541 FDX1 NFE2L1 CREB3 MESD VAT1L FAM50A ANKRD50 CHST7 CP SLC6A4 SORCS1 CAPNS1 SV2C AKAP12 ACOT13 CYSTM1
TCEAL7 PALM3 PFKFB4 PSMB5 KLHL41 ADPGK RABIF BET1L SARNP RAB39A PFKM VAMP4 SRPK2 INSIG2 LSM4 EIF2AK1 MLEC FLJ45248 TIMM23 SSTR5 SIMC1 GFM1 GREB1L SMAP1 GEN1
TUBB8 SLC25A36 AP5S1 PLA2G15 SQLE JRKL UHMK1 SNCG POLE4 TMEM115 CLIC2 GHRH DACH2 YPEL2 AKR7L FGF14-AS2 DEFB129 FLJ45482 FAHD1 SKAP1 BAG4 GNAI3 SIAE PCYT1A ZNHIT1
C8orf33 DPP3 ZC2HC1A SAP18 SLC25A21 DACH1 EFHC1 LOC100288560 TAX1BP1 CDH6 MRPL42 RRM2B CPEB3 ANO5 APEH LOC100131532 TSEN34 PAFAH2 SRC IMPACT SMYD5 MECOM SC5D KCNJ5 SURF4
CADPS NUDT11 FFAR4 NTMT2 PAPOLA HMGCLL1 MYG1 ITPRID1 KCNJ5-AS1 FAM24B CISD2 RET CMC1 AIFM2 MAPKAP1 ST8SIA1 GAN THADA COASY MYBPC2 ULK4P3 FABP5P3 BCAS2 WDR3 GDF5
GSTK1 OR11H4 TXLNG OARD1 NEFL ZC4H2 ODC1 C7 COMMD6 GNG2 EFCAB11 CHAC1 RGS22 SERPINE1 TMEM167A RIMBP2 HGSNAT ANKRD7 DENND10 LARGE2 GABRG3 WDR5B LOC100132240 OR2L13 CCDC92
RRP12 LCK CAPNS2 C6orf52 CD27 CBL PRR13 RIMOC1 MAP2K2 GBE1 PHLPP2 DDX25 DIO3OS FABP5 IGSF3 FBXO25 KRABD4 ERG28 CLCN3 RABGGTA FGGY CLINT1 SLC43A3 GAL PIBF1
PGK1 ELOVL5 UBE2F PTCD2 RNF19A INSYN2B HAUS2 LYRM1 FLII EFTUD2 PTPRO PEMT EPHA5-AS1 PEG10 FUCA1 SBDS NUF2 MAPRE3 TXNL4A PNPLA4 SSUH2 THNSL1 OTC TREX1 SSBP1
NRIP3 MAPK3 ATG9B FLJ21408 PARG KBTBD6 RTL8C POLR1F FAM47E SMG5 SPATA4 RAB8B BTN3A2 SLC16A3 LCMT2 HSPE1 SPAM1 KIF26B LIMK2 ATP5MC3 EEF1E1 DNAJC13 SNX13 AFG3L2 ASB8
TM2D2 CAPS2 AGPAT5 ZC3H15 EPS15 STBD1 EFR3B SYNJ1 AKR1C3 STIP1 AXL EXOC5 KLHL27 MID2
